# cfa-miR-8878

Organism: Canis lupus familiaris
Source: miRDB v6.0
Method: targets predicted by MirTarget, scored from 50 to 100; a score above 80 is most likely real

Predicted targets, score 90 to 100 (1):
- COL15A1 (collagen type XV alpha 1 chain)
